Organism: Homo sapiens
Source: Harmonizome dataset TargetScan Predicted Conserved microRNA Targets
Set type: microRNA
Association: target gene-microRNA associations predicted using conserved miRNA seed sequences
Measurement: association by computational motif search

Genes (16):
DDN TUBB USP25 PNKD PRMT8 TAPBP PTGFRN ARX ZNF747 ZNF275 KPNA1 H2BC21 PDE4D RGS6 WDTC1 GRIN1

Set: hsa-miR-339-3p
Link: http://www.targetscan.org/cgi-bin/targetscan/vert_70/targetscan.cgi?mirg=hsa-miR-339-3p
